Organism: Canis lupus familiaris
Source: Gene Ontology annotations
Aspect: biological process
Evidence codes: IEA electronic annotation

Genes annotated directly (2):
- ABCA7 (ATP binding cassette subfamily A member 7): involved in, IEA
- APOE (apolipoprotein E): involved in, IEA

Further genes annotated to more specific terms (20):
ADAM10 CASP3 CHRNA7 CLU DYRK1A EFNA3 EPHA4 GGA3 GSAP GSK3A IFNG PIN1 PRNP RECK RTN2 RTN4 SLC2A13 SORL1 TMED10 TNF

GO term: regulation of amyloid precursor protein catabolic process
Any process that modulates the frequency, rate or extent of amyloid precursor protein catabolic process.
Identifier: GO:1902991
Synonyms: regulation of amyloid precursor protein breakdown; regulation of amyloid precursor protein catabolism; regulation of amyloid precursor protein degradation; regulation of APP catabolic process; regulation of APP catabolism
Parent terms: is a regulation of protein metabolic process
Regulates: regulates amyloid precursor protein catabolic process
Child terms with annotated genes: regulation of amyloid-beta formation (20); negative regulation of amyloid precursor protein catabolic process (9); positive regulation of amyloid precursor protein catabolic process (11)
